# Bambi

Organism: Mus musculus
Source: miEAA, miRTarBase mature

microRNAs (4):
- mmu-miR-129-1-3p
- mmu-miR-129-2-3p
- mmu-miR-3064-5p
- mmu-miR-3085-3p
